Coxsackievirus B5 VP2 capsid protein, polyprotein region 3 (gene: 1A)
Homo sapiens, Enrichr library Virus-Host PPI P-HIPSTer 2020

Set type: human proteins that interact, or are predicted to interact, with a virus or viral protein
Resource: http://phipster.org/

Genes (41):
- APP (amyloid beta precursor protein)
- B2M (beta-2-microglobulin)
- C1R (complement C1r)
- C1S (complement C1s)
- C2 (complement C2)
- C4BPA (complement component 4 binding protein alpha)
- CD46 (CD46 molecule)
- CD55 (CD55 molecule (Cromer blood group))
- CFB (complement factor B)
- CFH (complement factor H)
- CFHR4 (complement factor H related 4)
- CFHR5 (complement factor H related 5)
- CSMD1 (CUB and Sushi multiple domains 1)
- CSMD2 (CUB and Sushi multiple domains 2)
- CSMD3 (CUB and Sushi multiple domains 3)
- ELAVL1 (ELAV like RNA binding protein 1)
- FBLN7 (fibulin 7)
- FN1 (fibronectin 1)
- GRB2 (growth factor receptor bound protein 2)
- ICAM1 (intercellular adhesion molecule 1)
- MASP2 (MBL associated serine protease 2)
- MDM2 (MDM2 proto-oncogene)
- NPM1 (nucleophosmin 1)
- SELE (selectin E)
- SELL (selectin L)
- SELP (selectin P)
- SEZ6L (seizure related 6 homolog like)
- SEZ6L2 (seizure related 6 homolog like 2)
- SFN (stratifin)
- SRC (SRC proto-oncogene, non-receptor tyrosine kinase)
- STAT1 (signal transducer and activator of transcription 1)
- STAT3 (signal transducer and activator of transcription 3)
- SUSD4 (sushi domain containing 4)
- SVEP1 (sushi, von Willebrand factor type A, EGF and pentraxin domain containing 1)
- VCAM1 (vascular cell adhesion molecule 1)
- YWHAB (tyrosine 3-monooxygenase/tryptophan 5-monooxygenase activation protein beta)
- YWHAE (tyrosine 3-monooxygenase/tryptophan 5-monooxygenase activation protein epsilon)
- YWHAG (tyrosine 3-monooxygenase/tryptophan 5-monooxygenase activation protein gamma)
- YWHAH (tyrosine 3-monooxygenase/tryptophan 5-monooxygenase activation protein eta)
- YWHAQ (tyrosine 3-monooxygenase/tryptophan 5-monooxygenase activation protein theta)
- YWHAZ (tyrosine 3-monooxygenase/tryptophan 5-monooxygenase activation protein zeta)
